Organism: Gallus gallus
Source: Gene Ontology annotations
Aspect: molecular function
Evidence codes: IBA biological aspect of ancestor; IEA electronic annotation

Genes annotated directly (1):
- MTHFS (methenyltetrahydrofolate synthetase): enables, IEA; IBA

GO term: 5-formyltetrahydrofolate cyclo-ligase activity
Catalysis of the reaction: 5-formyltetrahydrofolate + ATP = 5,10-methenyltetrahydrofolate + ADP + H+ + phosphate.
Identifier: GO:0030272
Parent terms: is a cyclo-ligase activity
